# mitochondrial inner membrane

Organism: Gallus gallus
Source: Gene Ontology annotations
Aspect: cellular component
Evidence codes: EXP inferred from experiment; IBA biological aspect of ancestor; IDA direct assay; IEA electronic annotation; ISS sequence or structural similarity

The inner, i.e. lumen-facing, lipid bilayer of the mitochondrial envelope. It is highly folded to form cristae.

Genes annotated directly (13):
- SDHA (succinate dehydrogenase complex flavoprotein subunit A): located in, EXP PMID:15805592; EXP PMID:16371358; EXP PMID:16935256; IEA; 1 more
- FAM210B (family with sequence similarity 210 member B): is active in, IBA; IEA
- SIRT4 (sirtuin 4): part of, IEA
- SUOX (sulfite oxidase): located in, ISS
- UQCRFS1 (ubiquinol-cytochrome c reductase, Rieske iron-sulfur polypeptide 1): located in, EXP PMID:9565029; IEA
- BDH1: is active in, IBA | located in, ISS; IEA
- SDHD (succinate dehydrogenase complex subunit D): located in, EXP PMID:16371358; EXP PMID:16935256; ISS; IEA
- SIRT5 (sirtuin 5): part of, IEA
- VCL (vinculin): located in, IDA PMID:12615910
- TMEM11 (transmembrane protein 11): is active in, IBA | located in, IEA; ISS
- SDHB (succinate dehydrogenase complex iron sulfur subunit B): located in, EXP PMID:16371358; EXP PMID:16935256; IEA; ISS
- COQ5 (coenzyme Q5, methyltransferase): colocalizes with, IEA | located in, IEA
- SLC25A19 (solute carrier family 25 member 19): is active in, IBA; IEA

Genes annotated directly: located in, IEA (183):
A0A1D5PWK8, A0A3Q2U7S5, A0A3Q3AUQ1, A0A8V0XF68, A0A8V0Y3E2, A0A8V0YFA0, A0A8V0YLY2, A0A8V0YYD2, A0A8V0Z3J2, ABCB8, ACAD9, AGK, AIFM1, AMBP, APOO, APOPT1, AQP8, ATAD3B, ATP5D, ATP5E, ATP5F1AW, ATP5F1AZ, ATP5I, ATP5J, ATP5J2,
ATP5O, ATPAF2, C12orf73, C19orf70, CHCHD3, CHCHD6, CIBAR1, CKMT1B, CKMT2, CLU, COA3, COQ10A, COQ10B, COQ3, COQ4, COQ6, COX1, COX20, COX6A1, COX7A2, COX7A2L, COX7B, COX7C, COX8A, COXFA4L3,
CPT2, CRAT, CRLS1, CYP2U1, CYTB, DNAJC15, DNAJC19, DUSP21, ERAL1, ETFDH, FOXRED1, GUF1, HADHA, HADHB, HIGD1C, IMMP1L, IMMT, KCNK16, KCNK9, LDHB, LETM2, LGALS3, LOC107049895, LOC418298, LRRK2,
MCU, MCUB, MICU1, MICU2, MICU3, MINOS1, MISO1, MPV17L2, MRPL1, MRPL10, MRPL12, MRPL14, MRPL16, MRPL18, MRPL2, MRPL3, MRPL30, MRPL38, MRPL46, MRPL48, MRPL58, MRPS11, MRPS16, MRPS17, MRPS18A,
MRPS18C, MRPS2, MRPS25, MRPS27, MRPS5, MRPS6, MRPS7, MRPS9, MT-ATP6, MTG1, MTG2, MYOC, NDUFA1, NDUFA11, NDUFA12, NDUFA13, NDUFA2, NDUFA4, NDUFA8, NDUFAF3, NDUFAF6, NDUFB10, NDUFB11, NDUFB6, NDUFB8,
NDUFC2, NDUFS3, NDUFS4, NDUFS5, NDUFS6, NDUFS8, NME6, NNT, PINK1, PISD, PMPCA, RPS3, RSAD2, SCO2, SLC25A13, SLC25A21, SLC25A24, SLC25A25, SLC25A28, SLC25A29, SLC25A32, SLC25A33, SLC25A34, SLC25A37, SLC25A38,
SLC25A4, SLC25A40, SLC25A43, SLC25A47, SLC25A48, SLC25A5, SLC25A51, SLC30A2, SLC41A3, SMDT1, STOML2, SURF1, TAMM41, TATDN3, THEM4, TIMM10, TIMM10B, TIMM13, TIMM17B, TIMM21, TIMM22, TIMM23, TIMM44, TIMM8A, TIMM9,
TMEM177, TMEM186, TMEM242, TTC19, TYMS, UQCRB, UQCRHL, VDHAP

Genes annotated directly: is active in, IEA (5):
- GPD2 (glycerol-3-phosphate dehydrogenase 2)
- L2HGDH (L-2-hydroxyglutarate dehydrogenase)
- SLC6A6 (solute carrier family 6 member 6)
- SMIM4 (small integral membrane protein 4)
- STMP1 (short transmembrane mitochondrial protein 1)

Genes annotated directly: located in, IEA; ISS (9):
- LETM1 (leucine zipper and EF-hand containing transmembrane protein 1)
- PHB2 (prohibitin 2)
- FECH (ferrochelatase)
- ALAS1 (5'-aminolevulinate synthase 1)
- APOOL (apolipoprotein O like)
- NDUFB4 (NADH dehydrogenase (ubiquinone) 1 beta subcomplex, 4, 15kDa)
- OPA1 (OPA1, mitochondrial dynamin like GTPase)
- TWNK (twinkle mtDNA helicase)
- SRC (SRC proto-oncogene, non-receptor tyrosine kinase)

Genes annotated directly: is active in, IBA | located in, IEA (37):
- A0A8V0YYX9
- ABCB10 (ATP binding cassette subfamily B member 10)
- ABCB7 (ATP binding cassette subfamily B member 7)
- ATP5C1 (ATP synthase, H+ transporting, mitochondrial F1 complex, gamma polypeptide 1)
- ATP5H (ATP synthase, H+ transporting, mitochondrial Fo complex subunit D)
- ATP5PB (ATP synthase peripheral stalk-membrane subunit b)
- BCS1L (BCS1 homolog, ubiquinol-cytochrome c reductase complex chaperone)
- BDH1A (3-hydroxybutyrate dehydrogenase 1A)
- CHDH (choline dehydrogenase)
- COQ2 (coenzyme Q2, polyprenyltransferase)
- COQ7 (coenzyme Q7, hydroxylase)
- COQ9 (coenzyme Q9)
- COX11 (COX11, cytochrome c oxidase copper chaperone)
- COX4I1 (cytochrome c oxidase subunit 4I1)
- COX5B (cytochrome c oxidase subunit 5B)
- COX6C (cytochrome c oxidase subunit 6C)
- CYP11A1 (cytochrome P450 family 11 subfamily A member 1)
- DHODH (dihydroorotate dehydrogenase (quinone))
- EFHD1 (EF-hand domain family member D1)
- EXOG (exo/endonuclease G)
- GHITM (growth hormone inducible transmembrane protein)
- MCUR1 (mitochondrial calcium uniporter regulator 1)
- MPC1L (mitochondrial pyruvate carrier 1-like)
- MRS2 (MRS2, magnesium transporter)
- NOA1 (nitric oxide associated 1)
- OMA1 (OMA1 zinc metallopeptidase)
- OXA1L (OXA1L mitochondrial inner membrane protein)
- PARL (presenilin associated rhomboid like)
- PPOX (protoporphyrinogen oxidase)
- RCC1L (RCC1 like)
- SLC25A14 (solute carrier family 25 member 14)
- SLC25A22 (solute carrier family 25 member 22)
- SLC25A26 (solute carrier family 25 member 26)
- SLC25A3 (solute carrier family 25 member 3)
- SLC25A30 (solute carrier family 25 member 30)
- SLC25A6 (solute carrier family 25 member 6)
- TRAP1 (TNF receptor associated protein 1)

Genes annotated directly: is active in, IEA | located in, IEA (26):
NDUFS7, NDUFA5, MPC2, NDUFB5, UQCR10, NDUFA6, UQCRC2, NDUFA9, UQCRC1, NDUFB9, NDUFAB1, ND5, NDUFA10, SLC25A39, NDUFB3, ND2, NDUFB2, PTPMT1, UQCRQ, SPG7, AFG3L2, SLC25A42, A0A1L1RQ94, NDUFV2, NDUFV1,
COX5A

Genes annotated directly: is active in, IBA (13):
SLC25A10, COX15, CYP27A1, CYP27C1, SFXN4, ENDOG, SMIM20, CYP24A1, SFXN2, ADCK1, COX18, HSPD1, SFXN3

Genes annotated directly: is active in, IBA; IEA | located in, IEA (6):
- FAM210A (family with sequence similarity 210 member A)
- NDUFS1 (NADH:ubiquinone oxidoreductase core subunit S1)
- NDUFS2 (NADH:ubiquinone oxidoreductase core subunit S2)
- SLC25A12 (solute carrier family 25 member 12)
- SLC25A16 (solute carrier family 25 member 16)
- UQCR11 (ubiquinol-cytochrome c reductase, complex III subunit XI)

Genes annotated directly: located in, ISS; IEA (12):
SLC25A36 MT-ND4L ATP5B HCCS MT-ND5 GATM SLC8B1 MT-ND2 PHB MT-CO1 MT-CYB TMEM70

Genes annotated directly: is active in, IEA | located in, ISS; IEA (6):
- MT-ND6
- MT-ND3
- MT-CO2
- MT-CO3
- MT-ND4
- MT-ND1

Further genes annotated to more specific terms (10):
A0A8V0X7R9, CHCHD10, COQ8A, DNAJC11, GRPEL2, IMMP2L, NDUFAF1, NDUFAF5, PDSS1, ROMO1

Identifier: GO:0005743
Synonyms: inner mitochondrial membrane; inner mitochondrion membrane; mitochondrion inner membrane
Parent terms: is a organelle inner membrane; is a mitochondrial membrane
Child terms with annotated genes: mitochondrial crista (3); extrinsic component of mitochondrial inner membrane (7); mitochondrial crista junction (1); inner mitochondrial membrane protein complex (37); matrix side of mitochondrial inner membrane (4)
